Organism: Homo sapiens
Source: TFLink, small- and large-scale evidence (part 4 of 4)

Targets, continued:
SULT1C2, ZKSCAN5, ZMYM1, ACBD5, C16orf95, ACADL, IL10RA, CBX8, EIF4B, RGS14, PGA5, PPARGC1A, ARSI, MTNAP1, SMARCA4, ASPHD2, PLEKHM1, ZNF891, DCN, TULP2, HDX, TSPAN13, RFK, SPCS3, STX19,
CWC15, ZFP91, PTCD1, AGK, PAG1, EPN1, TMEM47, LSM6, ELMOD2, RNF20, GIPR, TMEM14A, ATP6AP1L, ZNF283, ZNF92, EBAG9, BRIP1, SLU7, FUT9, TNFRSF10A, DIRAS3, SYNC, ITSN1, MGAT5, KHDC4,
ATCAY, SH3RF2, TAB3, MECOM, MANEAL, MAP6, SCAF8, QTRT1, PPAT, PAPPA, RNF38, TRPC7, MSH2, ZNF501, TCAF1, LRP6, DIMT1, NEMF, ERICH6, HOXA9, PHLDA1, ITPRID1, TRIP11, NME7, MAPK12,
AHCYL2, CDADC1, MPP7, TRIM28, ZC3H7A, STK38L, SLC8A2, TTC32, PRDM2, CCNDBP1, CNKSR1, TRAV39, NOAZFP, BCOR, ASB13, PTPN9, FBXL7, GPC1, FEM1B, RASGRP3, TRIO, CNOT2, FKBP8, APBA2, RABEPK,
SLITRK3, ADA2, SENP2, RNF217, GRHL1, HMX3, PHF20L1, IREB2, UPF3B, ERCC6L2, POLR3GL, SNRPA, CENPP, ZNF292, TMEM132B, NGDN, NFASC, BTF3, IGLC1, MAP3K10, GPNMB, CYB5R4, CTDSPL, DTWD2, KMT5B,
ALDH4A1, GALNT4, RNGTT, SRCAP, CHCHD10, MCC, INCA1, CIRSR, TRIM2, PKP4, ERLIN2, NKAP, YJU2, NDUFC2-KCTD14, NBEAL2, ZDHHC21, EXTL2, VAMP8, TIGD4, IRF2, CLIC5, WDFY3, ANO2, RASD1, PFDN4,
CARD14, CHUK, LASP1NB, IL6ST, TMEM256-PLSCR3, SLC38A12, ZNF677, BAIAP3, SOX14, MRPL2, GGN, POLR2E, PTCH1, HES5, BCL10, CEP57L1, OTUD1, MTMR7, MRPL11, STRN4, NCOR1, CFAP100, MLF2, ALDOA, KCTD13,
TRIM15, PRMT1, ZNF747, RAB3GAP2, PRPF8, USF1, KCNQ2, RNF145, CERCAM, SENP5, NIBAN2, RRP7A, TAS2R14, SHCBP1, DTX4, LDB1, ZSWIM5, LMTK2, NYAP1, NMD3, CDK2, IMPDH1, COG8, PSAP, PGLS,
TCHHL1, CLU, PRKAA1, RIN2, PGAP2, MRPL24, GYS2, HSF2BP, TCF21, VCPIP1, RTN4R, NAE1, F11, DCAF7, FBRS, NCAPD2, OCLN, PDIA4, GNB2, SERPINE2, ZNF516, RFC3, TDG, RAB17, FHIP1A,
RXRA, ZSCAN32, SLC30A3, RFX6, SCYGR1, PYCR2, HACD2, PKM, CNN2, ATP5F1D, FANCM, AKT1S1, MGST2, SAMD12, LEMD2, MVD, SAMD8, RCN1, ZRANB2, UBE2I, MRTO4, TMEM163, CEP164, ZNF532, ARHGEF38,
C1GALT1, SGMS1, TBX21, TRAJ42, BMP5, MCM8, ZBED5, ZNF471, FLT1, TALDO1, SNF8, NOP58, CTNNA1, CEL, PRRT2, USP37, WASHC2C, GNAQ, HCN3, HDGFL3, AP4B1, FAM171B, INF2, ALG10B, BCDIN3D,
ZNF616, MTFR2, ZFP1, HNRNPUL2, KIF2C, MINDY2, APH1B, ADSL, SOX7, RTCA, CRACR2A, LRRC58, STK32C, WLS, CUX1, SRGAP2, CAPN7, ALKBH5, IL34, CLDN3, DNAH5, RARB, NAA20, HOMER1, ZNF174,
FANCG, RBM6, PCDHB5, NYNRIN, BLOC1S2, SLC6A9, AKR1C2, FKBP5, PTN, TP53BP1, ELAVL2, PPM1B, CERS5, PTPRQ, ETV3, INSIG2, SYCE2, OR1S1, EFCAB7, BOLA3, CDC42EP1, AMACR, CKLF-CMTM1, PTBP3, ALOX12,
CLC, SRSF10, ACTR2, PIP5K1B, TLX3, CACNB1, GTF2H4, IGLJ1, ZIC5, CCDC157, CYB561D2, SAP18, SHISAL2B, ELP1, FBXO36, SETDB1, ASAP2, DAPP1, MTG2, DCTN3, REEP6, POLR1B, LIX1, GIT2, PDP2,
GGA3, GABRA3, DACT1, TBC1D10B, KANSL1, PCMTD2, SMUG1, PRPF4, RGS20, TMEM170A, EIF4E2, RPL13A, C1orf146, GDI1, ZNF585B, PRR4, LRRC66, EIF1AX, DCAF11, MTCL1, ME1, EPCAM, RAG1, PPEF1, COMMD10,
MEI1, MLF1, L3HYPDH, ZBED6, DLL3, DCX, FBXO16, CYB5B, CLEC6A, MRO, CLEC18B, ANKRD13C, TRBV4-2, ROBO3, YIPF5, P2RY6, ZNF429, RAPGEF6, ADGRB1, OIP5, VIP, CAMSAP2, EEF1AKMT3, DMRT2, C4orf50,
DDI2, FAM111B, FAM117B, DPP3, ARHGAP15, SF3B4, DENND1A, DHX8, ZNF473, ATP10D, ZIC3, ECH1, RIIAD1, ABHD10, SERPINB13, MPP4, MOB3A, TUBG2, PHF8, TEX52, APPL2, MTAP, AGBL2, VBP1, TLL2,
SMARCD2, SLC38A3, NHSL2, ACAT1, HERPUD2, KRT36, MAOA, IFIH1, DNAAF9, NIT2, TMEM256, CTNS, SMIM10, KCTD16, VGLL4, CRYZL1, NNT, ZNF737, SCD5, IFT122, TASP1, ATF5, THAP9, GABPB1, DELEC1,
NXPE4, ZFYVE1, EXOC2, ALDH1A3, VOPP1, STK16, BCL3, ZNF699, CNOT6L, ATP5MC3, RAB2B, CDKN2D, PTH2R, ZNF385B, ACOT6, ING5, CATSPER4, MMD, POFUT3, MBTPS2, CA6, GHITM, TLK2, BTNL8, AP3M2,
ZNF518A, PCDHAC2, ARL5B, ATP8A1, MYH10, CCDC85B, AP1AR, CORO2A, MRPS31, ECE2, TACR3, NUS1, MRPL15, KRTAP8-1, BST1, ERCC6, WFS1, NFE2L2, FLT3, PI16, GRN, TMEM182, SOS2, E2F5, BTBD19,
NCBP2, BBS7, TSPAN14, TTYH1, OLFML3, PEX1, NSMCE4A, WSB2, TRIM7, MINDY1, PCDHGC3, SYT14, ANAPC4, COX20, NMT2, ZFHX4, ADAM9, QKI, GOLIM4, ATP8B1, EPHA1, PCK2, CTNND2, FAM3C, RIOK3,
GSC, CACNA1C, TEAD1, FBXW2, SLC2A14, SLC39A10, MRPL22, NDST1, DGKG, ATP5F1C, CCDC78, JAML, ERMN, GLRB, PLAAT2, TRMT6, GFAP, MBD6, OR4D1, GSTA3, DPH7, PCDHB10, HTR1F, ST6GAL1, LRRC8D,
ARHGEF18, NDUFS6, ITCH, ECI2, CHORDC1, TMEM115, NKAIN4, RTKN, NT5DC1, NCF4, HSF2, CUEDC1, BIRC5, MDK, SIKE1, C11orf91, PARP8, DBNL, RABAC1, GEMIN2, CGRRF1, ATP8B2, MEF2C, TMEM151B, CWC25,
YTHDF1, BCL7B, ZNF513, SGCB, KCNJ5, TRIM29, AGBL5, MRPS27, CFAP99, LGALS8, KHDRBS3, KDM5A, TUFT1, PCSK4, RPP14, PAFAH2, KIFBP, CEP135, OTUD6B, RTF2, C5orf24, MTMR3, DDX11, HAS2, CUL3,
SLC6A1, CCNB3, ATM, GALNT5, OPTN, ARL11, IFT52, PNPT1, NUP153, DGKZ, ACSF2, PSD4, BTBD3, LY6G6E, CFAP53, SWSAP1, DNAH3, UBQLN2, KRTAP10-2, RBM24, EXOSC10, EHBP1, FXR2, LRCH4, TRAPPC2,
TESPA1, CRELD1, ZFHX3, MRPL27, TTLL12, VARS2, MYL6, ZDHHC1, RUNDC3A, SPIN2A, DCUN1D4, ALG6, ROCK1, DRG1, SPTSSB, PSPH, COLGALT1, NHERF1, MEF2A, ADGRF3, JPH3, RPS11, MYH2, SPSB3, RHOT2,
RPS6, DDX3X, MRTFA, RNF31, ORC5, KDM8, FRG1, PMVK, CCDC22, CHST9, BTN2A1, STAT3, CPPED1, SFT2D2, KIAA0319, H2AC12, NSL1, SIRT6, MSANTD3, CHRNA7, SCRN2, PRRC1, APMAP, LAMTOR2, STOML1,
SNX1, PI4KB, NLK, USP40, CLIP3, HIPK2, MDM4, ZNF536, LAMC2, KLHL20, LAMTOR4, HDAC11, PEX26, C6orf58, PLSCR1, METTL16, CSMD2, UBE2G2, OR2AG1, PPP5D1P, CUTC, ERVMER34-1, BNC2, STRA6, SPATS2,
GSN, DKKL1, CENPS, DHX15, MGAT4A, SOCS1, ADGRG7, MAST1, STEEP1, FKBP15, GRIK5, PCNX3, H2AC11, ZNF706, PEX11G, TPRG1L, MRPL42, CRYGS, ANO4, NUP214, AMZ2, TNPO2, ZNF142, MUC3A, SIVA1,
WDR43, SULF2, CRYBG3, RPL17-C18orf32, AP2M1, AASS, ZNF180, PSMC5, ZMYM4, MYO15A, CWC22, VAMP1, PPIE, HSD17B14, PLPPR5, FLYWCH2, ZNF177, MRPL35, ATXN7L3B, ZNF143, NAP1L4, ATOX1, ZNF284, SNRPB, HPSE2,
FBXO33, LRRC27, NR1D1, TRAV41, KRTAP3-3, ANKRD9, ECD, PHKA2, NPAP1, MGRN1, PPP2R3C, GABRA2, PTK2B, ALMS1, CSTPP1, DYNLT3, PCSK5, NPAS3, MAPKAPK2, MIGA2, C2orf42, OR2H1, LIMD2, SHC4, MLXIP,
ARID2, UBE2H, LAYN, OFD1, RD3, EPS8, CLCN4, DBNDD2, RPL39, IKZF1, ZNF189, SNAPC1, ULK4, PHC1, SEMA4F, HLA-C, DMPK, WDR45, ACAD10, EEF2, NAA50, PANK4, PLEKHH2, A2M, UBE2D2,
RAE1, CHMP1A, TGDS, SWAP70, ZNF84, PTPRB, ARK2C, LRRC37A3, EMG1, BPGM, LIAT1, SHB, MSANTD4, HSPA4L, ZBTB17, C22orf31, SLC25A53, SERTAD1, NFYC, TYR, GSTP1, MEX3A, MRPL38, NTM, NIPSNAP1,
SRSF9, RHOBTB1, CNOT1, ZMYM2, MTHFS, C19orf47, SLK, OR52I2, CUL7, POMC, PGK1, FYN, TTC29, LRRN1, JAM3, CDK5R1, DYNLT4, ABI1, ATP10A, CASP5, NMNAT2, MRPS21, E4F1, GSPT1, RNF187,
KCTD1, FLNB, FIG4, SORCS3, ADAMTS6, TMEM222, ZNF414, BBS5, AREL1, DKK2, FGA, GPATCH2, NTN5, THAP12, KCNG3, HSD17B10, KRTAP13-3, APBA3, DOCK4, FSIP1, CENPE, GRK3, RPUSD3, TRIM37, QSER1,
RAP2A, TRAFD1, QPCTL, FRA10AC1, ZNF804B, CSNK1G1, CGN, PPP4R1, ZNF500, TMEM200C, DDX56, ATXN1L, MTCL3, BOC, ENPP2, LRP1B, IDO1, WDR87, PRICKLE4, ATF3, GAST, THBS4, SYN1, PPP1R14C, CCDC150,
ERI3, EIF3F, COL6A3, SLC9A8, CLASRP, LYSMD1, TXNDC9, MARCOL, TRBJ2-1, WDFY2, ZNF776, RWDD1, GLCCI1, OSBPL5, ZBTB8A, DPH5, PGD, NOVA2, ENAM, DSCAM, CFL1, SPECC1, FAM78A, HOXD8, CTSF,
ATG13, ZMYND11, LCN9, TEX13A, CCNA1, SATB1, ANKRD46, PIP5KL1, UBE2M, FBN2, FAM174B, NTNG1, SLC6A2, C11orf98, FUCA2, POLR1C, ASB7, MIIP, ZSCAN5A, SLC25A36, MAVS, KRTAP3-1, STARD10, WFDC13, CCDC15,
CPSF7, CFAP299, WHRN, GOPC, YAP1, CNN3, RABGEF1, ABCC2, MT-CO3, MAGI2, PABPN1, ALK, SPTLC1, GPR151, PAIP2B, LRRC4, RECQL, FDPS, BAHCC1, PRH1, TAF6L, RPS21, RBCK1, NTNG2, PPP2R2B,
BCAS2, ZNF878, MIMS2, HSCB, IDH3G, ZNF460, ITGAM, PGAP4, PSMD1, CLIC6, TCFL5, ACAP3, RNF215, RNASET2, DVL3, RBFOX2, RCAN3, DCC, SAXO5, SPC24, BBOX1, HABP4, DSTN, FAM110B, THYN1,
UCKL1, TIGD3, FAM184A, COQ10B, ATP13A3, BORCS6, ATP2B1, RNASE4, CENPC, RBMX, TRAJ34, PHACTR1, ANKRD26, PLXDC1, ZW10, COX18, GFER, TIMM50, SETD6, KIF20A, LRRC2, ARHGAP33, CDH18, ERGIC3, RAB42,
DOP1B, DDX41, INO80, SYNE1, ATRNL1, VARS1, ZNRF2, USP51, RBP2, COMMD1, PAFAH1B3, TASOR2, RUFY1, CEP126, ZNF816, ISYNA1, CDKL5, TXNRD1, KCNG4, SF3B2, STK36, ZNF410, PXMP2, EYA3, LELP1,
IVD, CDC5L, SPMIP8, TTC6, B4GALNT3, MAP3K13, PASD1, C1orf54, WNT11, KLF4, RPH3A, PIH1D1, LRRC10B, RING1, ABCA4, ZNF687, PCYT1A, MCM5, PRR3, ZNF234, CERS4, INO80B-WBP1, TUBD1, RPL36AL, PET100,
UCHL5, SLC2A3, ZNF148, RRP8, PIP4K2B, NCOA2, DUSP1, DTD2, C7orf57, HMMR, CD300LG, HNRNPUL1, ZNF324, SERPIND1, DACT3, MOAP1, MYL9, NDUFB4, JUND, TESK2, ZBTB25, SOCS2, KRTAP5-10, PPFIA2, OSER1,
ZNF485, SRD5A2, PAIP2, HS2ST1, SFXN4, ISG20L2, CAB39, FARSA, CPAP, KLHDC3, ZNF34, MSH5, TMEM217, SBDS, SORL1, TGIF2-RAB5IF, COG2, RAD51B, RPS19, BRAP, IL17C, CIZ1, HSPB6, TBX15, NLRP14,
LHB, FAM43A, DPY19L1, PTGR1, METTL4, PHF10, TRMT9B, ZNF543, IL12RB2, MRPL14, PPM1A, WBP1L, FAF2, RANBP9, NCAM2, TRAIP, PRCC, KAT14, LLPH, CA14, KLRF2, PARPBP, PTPN6, SWT1, GMEB1,
RTN3, GNAL, LPCAT3, KRT13, CCN1, ADAD2, RAB38, MED20, FAM174A, NAT10, ZNF738, BICDL2, RARRES1, TRMT44, RPLP0, EPHB6, ABHD12, SYNPR, CWC27, SACS, ATAD1, ZBTB38, INTS14, CRHR1, RETREG3,
BEX4, POM121L2, TAF1A, SORD, RNF24, ENOPH1, RBM46, SMU1, ZMYND10, ZNF70, CHD9, PON2, IFI6, POGLUT2, PNRC1, KLF2, PPP1R3D, GRIPAP1, HEATR5B, EXOSC6, RPS29, ZNF285, FRMPD4, CHN1, SYPL1,
SCAF4, CDON, ZNF77, INTS4, NAP1L3, PRPF38A, DLAT, RXYLT1, ASCC3, IPMK, ICE2, TPP1, RIOK2, MFSD1, TP53INP1, GSS, SUCLG1, CSRP2, VTI1A, CD3E, SELENOV, MYO10, KLF6, GPR137, ZNF573,
ABCF2, LSM7, DUSP5, IFI44, DHX35, DNAJC25, MIEF1, UMAD1, EFNA5, DMRTA2, KIF1B, NCOA7, MYOG, ABCC3, OSBPL11, SLC17A8, EPS8L1, MOV10, NUDT12, MIPEP, DMXL1, XXYLT1, SMPD3, CCDC40, TTF2,
MS4A14, NUP133, CD4, THBS3, SEMA6A, CCND1, VAMP2, TULP1, MCL1, TNPO1, SLC71A1, PTGFRN, DNAJB5, BRK1, CRNKL1, MAPK15, ZHX3, C18orf32, ZNF830, TSTD1, PPARG, GPHA2, NEFM, MAZ, RASL10B,
HYKK, VIL1, THUMPD3, ACTR1B, FMN2, EPB41L5, CDC14B, TRIM67, TNNT1, CD44, SYS1-DBNDD2, CLEC1A, SHOX, LYPLA1, GABRA5, SNTG1, GPR39, ERI1, TANC2, RBM41, YIPF3, NOL6, EIF1B, MARS2, DCPH1,
KLHL4, SAP30BP, EIF5, GLMP, CCDC3, ZNF224, ABCA9, SLC17A3, CRB1, PTHLH, TRBV30, CHAF1B, PCDHA2, GGCX, IKZF2, TRAV13-1, JUNB, SORBS2, TIPARP, CNPY4, LIPT2, PHLDB1, PAPOLA, H2AC6, TIA1,
ABCB8, TBC1D32, PSKH1, ZNF653, MTERF4, PNMA8C, LMTK3, CDH3, PTGER2, VPS25, KAAG1, POLA1, CLDN12, ADGRA1, RELCH, TRAPPC11, HCFC1, ZNF71, GART, GTF2IRD1, IFNAR1, PDGFA, BNIP3, H2BC11, CHCT1,
SLC1A2, IRF2BP1, MAJIN, FBXO10, SAPCD2, ANG, AVIL, GPR63, SHISA3, ALAD, AK9, PRKDC, LRRC8B, PLEKHH3, RRAGA, CIAO2A, GPR173, RPL11, STARD6, PCDH9, ACLY, BCL2L12, IFT46, MOSPD1, CCNG1,
DCTN2, ORM2, PRDM13, SCNM1, SH3YL1, FOSL1, SHKBP1, WIPF1, RINT1, CPNE1, PER2, SLC26A2, CHL1, RUNX1T1, HINFP, POLR1H, STK11IP, WDR55, NSDHL, SZT2, NUCLEOLIN, MAP4K2, OMD, TAF9, MRPL33,
ZNF606, KRT81, ZNF623, UNC5B, TTLL3, ARMH2, TRIM27, RIT1, PDPK1, FDX1, IFNG, SNW1, ACOXL, ANKHD1, TOX2, HOXD11, STK3, ZCCHC2, RANBP3L, TMX3, SERTAD2, B3GAT1, IFI27, FBXO17, SKOR2,
KLK6, RUBCN, CARINH, RFX8, MAP4K3, YIF1B, CYP1B1, SPTAN1, CDC16, AKAP19, ENSA, SIRT4, AMER2, DAPK2, SPATA20, RPRD1B, APTX, DIAPH1, PHAX, RAI14, ADM, ZNF675, RTP1, MZF1, IGKV4-1,
SPART, CCDC82, GIPC1, ENHO, MRPL40, NSMAF, INSL6, PRORP, ZNF837, UBA3, LACTB2, GBF1, EOLA1, PPP3R1, CDCA4, PAK5, FAM181B, ATOSA, PSMD4, PLP1, ECM1, ARHGAP9, RPS9, BLTP2, ZNF821,
CCAR2, NANS, GXYLT1, HEXIM1, GNB5, STXBP5L, OAF, INTS3, ZNF430, PIK3AP1, APIP, MCM10, PANK3, MICALL1, PRR7, LMO4, NBPF3, LRTM1, STK31, EPOR, PPP3CC, PFKM, HPDL, PPM1K, RARG,
ZIC1, TNFRSF6B, RLIM, IWS1, GRHPR, BEND7, CFAP298-TCP10L, TRBV14, USP54, ZFP41, SEMA5B, PRELID2, AGMO, TEKT2, RB1, PHF12, ERG28, GID4, C9orf78, VKORC1, TMEM218, ASNS, ESRRG, COQ5, METTL2B,
EFR3B, ZNF552, RANBP1, PARVG, PAX5, HOMER2, ARL6, ARFIP1, ERBB4, CSTA, ARID3B, DERL3, SERPINB5, CXXC4, TRAJ35, GOT2, RNF122, MGME1, ATP6V1A, VXN, CNOT4, DNAJB9, LURAP1L, KIF20B, HERC5,
BPHL, C18orf21, C2CD4A, NDUFB11, COPG2, SEL1L, NEDD9, GTF3C3, CHST3, PDIA5, RHBDL2, PLGRKT, XPO7, PINX1, PHYH, RHAG, TRIM36, EIF4EBP2, PI4KA, ABL2, NPM3, HERC1, DCXR, CLVS2, CLCF1,
ITPR2, TBR1, MTHFR, KAT5, CDK5, CA8, AKAP11, ARNT, ECT2, VWA3A, UNC13B, ZNF66, FCRL6, HAP1, ACTL6A, LZIC, TNFAIP2, SPRTN, UBE2C, ZNF263, CNOT8, TYK2, FBXO30, NKX1-2, ANKRD28,
MTOR, THRA, USPL1, SCN2A, IGFBPL1, CPXM1, FASTKD2, MAFB, KLHL11, TTC9C, OTX1, WDR82, RORA, DNAJC13, BUD31, ASCC2, ZNF354B, ZC2HC1B, KLF11, YBX3, HACE1, MAPK14, TDP2, ACP1, MAPRE1,
TMCO1, GPR146, SLX4IP, E2F2, TULP4, DDA1, ZNF770, PTDSS1, TMEM254, THG1L, ELP6, GLTPD2, OR10Z1, DGLUCY, USP43, CENPQ, NOSIP, KLF10, GADD45B, RETSAT, CYRIA, MITF, CCDC39, BRAT1, CCM2,
PHF3, GLRX, RPL26L1, RIBC1, ATAD2, VPS4A, PECR, DDX6, LRPAP1, RMP64, DDX60, DOP1A, BAZ1A, NUF2, MARCHF10, BLZF1, FRMD5, RANBP6, PNKP, KIFC3, CDCA3, GJC1, SLC5A6, CDC25A, TMEM106B,
MRPL21, PDGFRB, RPL9, DEPP1, C12orf60, CD19, FSD1L, PEX5, RPL30, STK35, FBXO45, ALOXE3, FAM47E, RFX3, IL26, ZNF396, EMC2, PACSIN1, ADCY6, ZNF557, ZNF43, PCCB, TCN1, EIF5A, ZNF16,
SPRYD7, PADI1, MOCS3, ACOT2, MCM3, NUP210, PCYT1B, SPATA31A6, TADA1, CDC73, FAM89B, ABCB9, ELOVL6, BANF1, ARPC3, CTSB, C1QTNF2, ACOX2, JPT1, KCNQ3, ALKBH8, MTRF1L, UBAP2, ALG1, MAP3K6,
AKAP10, IMPACT, RBM18, TP53BP2, IGSF21, CEBPE, MANBAL, GMDS, VPS26A, ARPC5L, AGAP1, ZBTB11, PCDHGC4, BCL2L13, EARS2, TBCD, FUT2, RESF1, RNF26, ZNF732, ZGPAT, COLQ, RTL9, HP1BP3, RBM42,
EIF4G3, ZSWIM4, SNX25, DNER, CYP4X1, RAB23, VPS37B, NBPF11, GJA1, TMEM82, GIMD1, TBC1D22A, TMEM72, SARM1, FAM222A, ADAP1, AMBRA1, GAP43, RAP1GDS1, TAGLN, CLEC4D, HNRNPLL, PHF21A, GTF3C6, MRPL58,
COPS5, OR1F1, ADPRS, THPO, MAP4K1, AGO1, IPCEF1, EGFR, UGDH, CBX3, MGAT5B, ITGBL1, ZNF2, NEDD8-MDP1, DSG3, INPP4B, VPS18, PRM3, CEP152, GAB2, LIMK2, SF3B1, SSC4D, SCAPER, TBC1D31,
LFNG, SNX11, FAM163A, B3GAT3, PCGF1, GBX2, MTMR6, ACADM, FLACC1, CDCA7, HK2, PPP1R36, VRK1, PUSL1, NPPB, SUGP2, UPB1, SAFB2, ZNF850, HOMER3, KANTR, IGLV9-49, GPSM2, DCAF13, ZYX,
UBA6, OARD1, RBM45, NR4A3, ANGPTL1, EIF3G, HOXC5, CPSF1, FGFR4, KLRG1, BCAR1, CDCA2, GCC2, MASP2, NDUFA5, NKX2-1, NEK4, BTAF1, TNFSF9, POGLUT1, CCT8, CD84, ARFRP1, OGG1, CFAP54,
RNF186, LIMCH1, PPP6R1, ZWINT, FRMD4B, MORN2, PRCP, POLR1G, TRAV10, CEP162, NDUFA2, EIF4G1, THBS1, MRPS34, ZNF765, C1orf116, SDHAF1, ZNF486, FAM3A, ZNF74, VAV2, FIZ1, MCAT, SLC16A13, ARC,
GJE1, WDR27, ACAN, RGMB, TYW3, SHPRH, BCAR3, CSRNP3, DDX1, CECR2, LACC1, MYH14, MAD2L1BP, AGO4, NEGR1, ZMYM5, GALNTL6, CCT3, ARHGAP24, SYT3, IRX2, ZKSCAN7, PIK3R4, CDCA5, CRACD,
DEFB121, TMEM205, TMEM164, TIPRL, CCDC30, SMARCAL1, HILPDA, L3MBTL3, MICALL2, VAT1, UBE2F-SCLY, HNRNPA3, SEC31A, MTX1, MRPS10, FHOD1, MMP24, OR13A1, TAF15, MAN2A2, PRRT4, ZNF510, ALG10, FAM135A, PSMB8,
TENT2, NR1H3, ANKRD7, CCDC194, ZAR1, OMG, CCDC66, HLA-DPB1, PCNP, HASPIN, SMYD3, PPP3CB, PEMT, SQLE, SLC16A7, ZNF740, MYH7, KRTAP20-2, WAPL, HSD17B12, FIP1L1, ZNF726, LIPA, TRDJ2, H2AC20,
PHLDB2, MFSD12, NHEJ1, MDN1, UCK2, SMC3, PGPEP1, EIF2S1, INTS6, TRAPPC4, SPOP, SPATA12, OR52E5, ZBTB4, EIF2AK1, UBOX5, ARMC6, LINS1, RHBDF2, PALS2, EEF1AKMT2, CARM1, DPF1, SNX2, PASK,
GTF2F1, MT-ATP6, GTF2F2, XRRA1, UTP25, NOL9, LRRC74B, PRKN, ZNF227, THBS2, UBXN11, MAP6D1, SIRT3, PITPNM1, CCNF, LANCL2, MCRS1, PRKACB, LAP3, AP3M1, ALKBH7, DIP2C, BBC3, BMAL2, ITSN2,
AHSA1, RAB11FIP5, YWHAQ, NR1D2, RARS1, ICE1, PDCD5, PPP1R15A, HGH1, UBE2R2, ACTN3, CTPS2, LRRC49, HP, RFXAP, MAFF, ARMC10, OMA1, KHDRBS1, HAND1, FARP1, SEH1L, UBTF, SFXN5, SPRY4,
RBFA, AKIRIN1, PRXL2A, CASP4, USP2, INSYN1, NDST4, CDC25C, INPPL1, ARHGAP39, CDHR2, KIF26B, WDR77, COA4, UNC79, SLCO2A1, MRPL28, MRI1, DLG2, SLC66A2, MT1X, CKAP5, SLC46A3, INVS, AP1M2,
ETV6, SSX2IP, YIPF2, KPNA2, TMEM18, SPAG4, EXOSC8, NNMT, ESPN, PLSCR3, ZNHIT2, TRIM4, CD9, TMEM128, ANKRD42, HSPG2, VSIG1, TMEM14C, ZFP37, USP31, RAD23B, PLEKHF2, SUPV3L1, PDCD10, KCNAB2,
KRT5, LYST, MAP2K1, ALDH5A1, BRI3, CPS1, MARCHF5, ALKBH2, PNPLA3, BAG5, NKX2-2, EZH1, RBM15B, CMTM8, CARS2, MUL1, RGS4, HEPHL1, TFIP11, KCTD6, TMEM221, COX11, TMTC1, DPM2, SYNPO2,
ZNHIT1, SART1, RPRD2, RNASE9, IFIT5, ESCO2, STX3, PPFIA4, ELOA2, SCN2B, C3orf38, LTBP3, EIF5B, CZIB, PHF21B, CALD1, DIP2B, CNST, MFN2, DAGLB, LIPT1, TFB2M, ARHGEF1, CBX7, GNG10,
CASS4, SPCS2, PPIL2, MACIR, GRIP1, MTERF1, FABP7, KRT7, USE1, TEAD3, BRD3OS, TMEM259, DIDO1, NUTF2, LRRTM3, BMP4, TRIM71, SLC25A52, ENPP6, HLA-DRA, ETFB, USP4, N4BP2, CFAP144, FIGNL1,
DESI1, OR52M1, APEX2, RND2, LCOR, CIT, KIT, MT1B, ELK4, PDK3, PCDHAC1, PRRX2, MBNL1, NFKBIL1, ELL, NFX1, EIF3K, MED31, DCD, MDGA2, TCP11L1, TBCA, TP53I13, ZNF780A, AIDA,
MXD3, DISP3, CCNJ, ARID5A, KLF7, FMNL3, POU3F2, RPL27, GRK4, CFAP276, PBX1, UGT2B15, PDHA2, REX1BD, KCNH5, APOBEC3B, TBC1D14, ZNF75D, WFDC3, EPS8L3, BTBD6, NOL4, CNTD1, ZNF273, SSU72,
NDUFAF1, H3C15, RCAN1, ZNF670-ZNF695, CHMP7, DPF2, MYRFL, RPL23, TBC1D16, CCDC171, MROH1, XRCC6, LOXHD1, TIAL1, ZSWIM2, CHI3L1, PLEKHH1, CKS2, ZNF362, TRIAP1, UBL5, DSC3, PARD3B, IGKV6D-41, ZNF444,
RPL26, GABPA, NECAB1, AP3D1, TSPAN17, RAB8B, TPCN1, AKAP3, ABHD18, TMEM247, TLE2, PRC1, NFU1, CPT1C, NABP1, CCDC9, PYM1, HSD11B1L, KIF1A, SC5D, CSHL1, HOXC10, TRIT1, NAMPT, DNAJC18,
ZNF350, PTER, DHRS12, FN1, ZNF571, LATS2, ICAM3, NAPB, PLA2G3, MTF1, MICAL2, HGSNAT, FAM180B, TRAPPC3, TBC1D2, FIBIN, PPIF, C2orf92, HTR5A, HECTD3, LRIF1, MSGN1, HSPBAP1, AKNA, SERPINA12,
GPR3, TERF2, HSPB9, CCR5, FNBP4, GPR31, GCAT, CLIC3, SPRR3, LAMA3, NOL12, ASCL1, VMP1, CWF19L1, MYT1, MFSD8, BTN3A1, MYADM, ZFP36L2, DSCC1, DNASE2, PHC2, TROAP, RTL8B, DERL1,
FTH1, MRRF, XPOT, ST3GAL1, ABCA10, GRIA3, VPS11, TBL1XR1, YBX1, FDX2, FAM131C, PITPNM2, MANBA, GDF5, YES1, NCKAP1, CLPTM1, PSME3, EIF2B5, SLC27A6, TYW1, PRR5L, ESCO1, TRIP13, MPPE1,
PRKCSH, ELP5, KIAA0319L, S100A16, COA1, GABRG3, KRTCAP2, MACC1, RAD51AP1, POGK, FCSK, RHOH, FBXL9P, PRDX3, TMEM8B, CHLSN, SCN9A, DCLK1, ANTXR2, MAP3K7, RBM34, PMEPA1, REPS1, TRIM59, RUNX1,
SEZ6L, CA11, DKK3, VEZT, POLL, GDPD2, RPS8, TRAJ27, ANO8, LRRK2, TMEM208, IFT70A, SUFU, SSNA1, TAGLN3, MAP4K4, NRSN2, PIGC, GZF1, ZNF845, SYT8, DYNLT2B, TEX14, FAM227A, MVB12A,
CCL23, AP5S1, BANK1, LRCH1, IL18, CHCHD3, MTREX, SLC66A1, ZNF398, NPHS2, CATIP, MTHFD2, SULT6B1, DSE, RDH5, GDF9, PLXDC2, SCRN3, PTPRF, NEMP1, OAZ1, BCL6, SLCO4A1, NBAS, PRMT2,
GSX1, ARPIN, ZNF654, ZSCAN20, BARX2, SP9, CCR8, NDUFAF3, DNAJB12, ULBP1, NFIX, PGS1, ZNF226, INTS7, PACC1, FBXO31, NXN, DALRD3, MRPS11, DNAAF19, CHRNA9, IER2, RPS27L, GABBR1, WDTC1,
CFAP57, MRPL1, MMRN1, TMSB10, HOXA2, PLEKHG4B, NR6A1, MPP1, NT5C3A, TSPAN12, PAPPA2, CTTNBP2NL, LOXL4, ACACA, ATP6V1G1, SAP30L, GAS2, TMPRSS3, IRF7, RIPOR2, POLDIP3, ZNF223, GRIP2, PDE2A, CACNA1D,
ZNF823, PIERCE1, WDR62, THAP3, PTRHD1, GADD45A, COX16, MED27, FAM220A, HCCS, ZNF682, URB2, ZNF26, NDN, ATG5, RBM47, CNGA4, CREB3L4, FLII, ANKRD44, UCHL1, KBTBD4, DPH2, GDF10, SLC13A4,
ADD3, SLC35H1, SOWAHB, PLEKHG4, CFAP107, PTPN21, FAM114A1, IGF1R, ZNF461, ITPKC, KDR, SLC35G2, AGA, LYRM9, SUSD1, SREBF2, ZNF697, SMARCD1, HIKESHI, TMED2, ZFP69B, SLC7A5, GORASP1, ZRSR2, C19orf48P,
GVQW3, ASXL1, DGCR8, ZNF749, ZNF260, ARRDC4, KIF13B, NAA11, DNAJB2, TIAM2, CRTC1, DIPK2A, XRN2, FOXA3, LAMA4, P3H1, TMX2, DNM2, TPM3, OTOGL, SLC71A3P, C20orf96, GJD2, CDH22, TRIML2,
GNG4, NLRC5, FAM81A, CPNE9, KLHDC2, AGO3, TPMT, MTARC2, SPRED3, ZNF860, PPIA, SNU13, CHIC2, AMIGO3, IGSF8, SPECC1L, C19orf38, CHD6, CDKAL1, SLAIN1, TERF1, MRPL3, PIGBOS1, BIVM-ERCC5, CEP350,
GBP6, ZFAND4, CMSS1, TET3, PKHD1L1, PPP1R8, CNOT10, CSNK2A1, VSIG10, NREP, RASSF4, HNRNPA2B1, FAM8A1, LRRC8C, HELB, BAZ2B, SEC24C, MUSTN1, MPND, NME1, PHC3, GJD3, SCUBE1, MFSD6, KARS1,
PHYHIPL, POU2F3, NLRP2, PPP2R5B, SDF4, TNS2, WDR17, SLC9A2, TMEM184A, TNFRSF12A, IL32, NLGN4X, ATP1B1, CDC50A, CRB2, MAP3K14, ZNF713, GGCT, IGF2, PFKL, CPSF4L, ATF7-NPFF, LRRFIP2, TMEM181, C2orf68,
PSMF1, GRB10, SESN2, EXOC1L, YWHAB, STPG1, TAFA2, LDLR, CLEC2B, LTA4H, TRIM8, TBC1D15, ACY3, PSMC2, PTMS, NXF1, ZNF217, NOP10, MYC, OSBP2, ZNF875, ZNF589, ATG4B, VAX1, TMEM14B,
RBM20, MT-ND4, ALDH9A1, VIM, MPDU1, VAMP7, KIAA1549L, A4GALT, EEF1B2, CLK1, WDR13, CABYR, GPATCH4, HOXC13, SCO2, TMED5, ZNF704, NUDT4B, DCTPP1, ZNF862, SCN1B, MCF2, ANAPC2, DICER1, MFN1,
ARMH3, CWH43, TMEM176A, LIG3, DGCR2, RAI1, GRK5, KRT20, KCNIP2, DNAJB13, IRAK4, IQGAP2, TRAPPC10, ERRFI1, UBXN6, DLD, E2F8, RNF115, MYPOP, PPP6R3, EFCAB12, CNTN6, SEC63, EXO1, H2BC21,
LRRC30, AANAT, CNOT3, PABIR2, DUS1L, TBKBP1, NRROS, SAMHD1, GPR88, TRAV8-3, WDPCP, CAPN1, IPO13, WWTR1, DOCK9, PCDHB9, LINC03042, OTULIN, ALG9, ZNF20, PTCH2, ACP3, ODF2, ZNF490, MTMR14,
ZNF549, SPRYD3, LINGO1, MARCHF1, EEF2K, TBL3, RTL5, MPDZ, MTA3, RAB3C, NEK9, MAP1A, EIF3I, NOL11, TIGD7, GNL3L, FAM120AOS, ARL4C, ZNF75A, RWDD2B, ACSL3, KDM5B, IL40, EIF4A3, ZNF708,
PANX1, TRBV6-4, ODAD3, TMEM231, CBLIF, UEVLD, ATP5MJ, AP1M1, MCEE, PPIB, PRKAB1, OLFM3, RPS6KA1, ARFIP2, RNF10, NGRN, CENPH, STAT1, BSND, MRPS23, IPO7, SPTBN1, HSD17B8, SLC71A2, DDIT3,
RPL17, ST6GALNAC5, SLC35E1, AMDHD1, SCUBE2, MDGA1, CYP26A1, SBF2, ZC3H13, ZNF785, ZBTB26, GALK2, C2CD5, GNB1, ZNF79, SLC2A10, RLBP1, PIK3CB, MATCAP2, GATC, KCTD5, COQ6, CCDC137, ROR2, ARHGEF37,
CASKIN2, LHX9, DRC12, PTPRO, IER3, ARSK, GPRC5A, CNR1, UGP2, SCN1A, ABCF3, FAM167A, EGR3, PPFIA3, FADS3, E2F7, LSMEM1, MAN2A1, SALL2, LTK, MRPS7, FRAT2, NSUN6, FAXDC2, OLIG3,
PSD, PRTG, FAM169A, STK32A, ULK3, CHST12, C3orf36, AMT, CYCS, F3, RIT2, RRP12, FSBP, RPL37A, CLIP4, GOLM2, PKN1, MELTF, DGCR6L, DNAJC21, FXYD1, WSCD2, EIF2S2, OSBPL10, DPPA4,
SKIC2, RAP2B, KREMEN2, TFRC, TAAR2, ZNF711, RIBC2, EHD3, DGKH, PHF23, AUH, CADM1, SYCP2L, CCDC47, TEX19, KPNA3, TMEM263, OLFM2, PPP6C, MX1, TAPBP, TUBE1, IDH3B, CFAP36, C8orf44,
OPA1, MAN2C1, SDHA, FNBP1, CAPN6, AADAT, ADAMTS1, ZNF394, SMAD7, URI1, C21orf58, ZNF526, CCDC14, EIF3M, SYBU, SLC66A3, SPRY2, ACAD8, CENPI, KIAA0040, SELENOW, VHL, SHOC1, ZNF689, SETD2,
FIRRM, FAM177B, COPZ1, EPM2AIP1, PROS1, KCNJ16, TKTL1, ST6GALNAC1, BCS1L, GLIS1, APEH, FAM193A, SIRAL2, HSD11B1, CCDC9B, KRTAP20-4, NSA2, PRELID3A, SH2D4A, ATP12A, HMG20A, BEND5, ANXA9, CALHM6, SUPT5H,
NUP85, CANX, METTL2A, MRPL13, BAG6, SDC3, APRT, MT2A, COMMD3-BMI1, AAK1, PAK1, AK6, OGT, C1R, TLL1, HNRNPR, PDE5A, ZNF594, CCDC93, RBM17, PATJ, RPL35A, HNRNPDL, TBCK, OCIAD1,
WNK1, SUMF2, POLR2C, TADA2B, PLEK2, ZNF585A, COBLL1, MIB1, LRRC71, TMEM9, TRIM16, SLC25A21, MEIOSIN, LSR, PRXL2C, PUS10, TMEM258, ADPGK, VAT1L, SHMT1, TMEM134, EIF4EBP3, ZDHHC6, BPNT2, CHST7,
BORCS7, XKR6, CWF19L2, SKP2, PFKFB4, ELN, ZNF493, TAF6, SLC36A4, SPX, FNDC10, SKIDA1, HMGA2, ACTR3, CFAP184, DPP10, GSR, SRARP, PHACTR4, FGF4, SH2B2, SBNO1, LGMN, ITM2C, ALPK2,
PPP1R27, RASSF8, GLB1L3, LYPLA2, PIM1, EMP2, H2BC12, SLC27A1, TRMT5, TRIM69, R3HCC1, FBXL14, STXBP5, PPP1R42, TTLL5, RPS27A, SYNJ2, GLYAT, KCTD7, TNFRSF10B, PRKCZ, GRPEL1, SS18, MYOCD, TXNDC11,
ZFAND5, RREB1, ADCY5, STAU2, GOLGA4, ALDH1A2, FAM120B, PPP1R2B, TMEM132D, NDUFA10, UTP20, ZNF383, MSTO1, ZNF184, COL12A1, GPC5, NUDT16L1, FIBCD1, AGGF1, ARLN, PMM1, PLAA, SPINDOC, PRMT7, SMG8,
PHYKPL, ZC3H8, MARS1, GLT8D2, BIK, IGDCC3, FERMT1, ISCA1, COQ4, HSP90B1, EIF3J, PRPSAP2, TRIM45, ARSD, MYL6B, NCAPH2, TSC22D4, COCH, NOC3L, FEM1A, SNCAIP, SUPT3H, LCTL, ANKRD52, OR7A5,
POLR2D, TUBB4B, NEB, RGR

Transcription factor: SOX2 (SRY-box transcription factor 2)
